GW442130X
Homo sapiens, Probes & Drugs

Targets (21):
- ACVR1B (activin A receptor type 1B): inhibitor; biochemical pActivity 6.19
- AKT1 (AKT serine/threonine kinase 1): inhibitor; biochemical pActivity 5.81
- AKT2 (AKT serine/threonine kinase 2): inhibitor; biochemical pActivity 5.95
- AURKA (aurora kinase A): inhibitor
- CCNA1 (cyclin A1): biochemical pActivity 4.98
- CCNA2 (cyclin A2): biochemical pActivity 4.98
- CDC42BPG (CDC42 binding protein kinase gamma): inhibitor; biochemical pActivity 6.34
- CDK2 (cyclin dependent kinase 2): biochemical pActivity 4.98
- CDK6 (cyclin dependent kinase 6): inhibitor; biochemical pActivity 5.71
- CSNK1A1 (casein kinase 1 alpha 1): inhibitor; biochemical pActivity 5.75
- GRK2 (G protein-coupled receptor kinase 2): inhibitor; biochemical pActivity 5.71
- MAP2K1 (mitogen-activated protein kinase kinase 1): inhibitor; biochemical pActivity 5.78
- MAP2K2 (mitogen-activated protein kinase kinase 2): inhibitor; biochemical pActivity 5.8
- NQO1 (NAD(P)H quinone dehydrogenase 1): inhibitor; biochemical pActivity 5.9
- NTRK1 (neurotrophic receptor tyrosine kinase 1): inhibitor; biochemical pActivity 8.1; cellular pActivity 8.1
- NTRK3 (neurotrophic receptor tyrosine kinase 3): inhibitor
- PYGL (glycogen phosphorylase L): inhibitor; biochemical pActivity 5.74
- RAF1 (Raf-1 proto-oncogene, serine/threonine kinase): biochemical pActivity 6.16
- RIOK2 (RIO kinase 2): inhibitor; biochemical pActivity 5.84
- TGFBR1 (transforming growth factor beta receptor 1): inhibitor; biochemical pActivity 6.23
- TP53RK (TP53 regulating kinase): inhibitor; biochemical pActivity 5.76
